Disease: COVID-19
Species: Rattus norvegicus
Database: Alliance of Genome Resources disease annotations
Description: A Coronavirus infectious disease that is characterized by fever, cough and shortness of breath and that has material basis in Severe acute respiratory syndrome coronavirus 2 (SARS-CoV-2), a subtype of Betacoronavirus pandemicum.
Identifier: DOID:0080600
Synonyms: 2019-nCoV infection; 2019 Novel Coronavirus (2019-nCoV); COVID19; SARS-CoV-2 infection
Parent terms: is a Coronavirus infectious disease
Child terms with annotated genes: critical COVID-19 (2); severe COVID-19 (8); X-Linked immunodeficiency 74 (1)
Evidence codes: IEA electronic annotation

Associated genes (140):
- Ctsd (cathepsin D): marker via orthology, IEA based on CTSD (Hsa)
- Ifitm3 (interferon induced transmembrane protein 3): implicated via orthology, IEA based on IFITM3 (Hsa)
- Il9 (interleukin 9): marker via orthology, IEA based on IL9 (Hsa)
- Il13 (interleukin 13): marker via orthology, IEA based on IL13 (Hsa)
- Tlr8 (toll-like receptor 8): marker via orthology, IEA based on TLR8 (Hsa)
- Alb (albumin): marker via orthology, IEA based on ALB (Hsa)
- Il2ra (interleukin 2 receptor subunit alpha): marker via orthology, IEA based on IL2RA (Hsa)
- Cxcl9 (C-X-C motif chemokine ligand 9): marker via orthology, IEA based on CXCL9 (Hsa)
- Gzmc-ps4 (granzyme C, pseudogene 4): marker via orthology, IEA based on GZMB (Hsa)
- RT1-M10-ps4 (RT1 class I, locus M10, pseudogene 4): implicated via orthology, IEA based on HLA-B (Hsa), HLA-C (Hsa)
- Fut2 (fucosyltransferase 2): implicated via orthology, IEA based on FUT2 (Hsa)
- Ftl1l5 (ferritin light chain 1 like 5): marker via orthology, IEA based on FTL (Hsa)
- RT1-CE1 (RT1 class I, locus1): implicated via orthology, IEA based on HLA-B (Hsa), HLA-C (Hsa)
- Il4 (interleukin 4): marker via orthology, IEA based on IL4 (Hsa)
- Gc (vitamin D binding protein): implicated via orthology, IEA based on GC (Hsa)
- Cxcl1 (C-X-C motif chemokine ligand 1): marker via orthology, IEA based on CXCL2 (Hsa)
- Gzmb-ps2 (granzyme B, pseudogene 2): marker via orthology, IEA based on GZMB (Hsa)
- Ctsml1 (cathepsin M like 1): marker via orthology, IEA based on CTSL (Hsa)
- LOC100362384 (ferritin light chain 1-like): marker via orthology, IEA based on FTL (Hsa)
- Ccl12 (C-C motif chemokine ligand 12): marker via orthology, IEA based on CCL2 (Hsa), CCL8 (Hsa); IEA based on CCL2 (Hsa), CCL7 (Hsa)
- Ctsj (cathepsin J): marker via orthology, IEA based on CTSL (Hsa)
- Cxcl10 (C-X-C motif chemokine ligand 10): marker via orthology, IEA based on CXCL10 (Hsa)
- Kir3dl1 (killer cell immunoglobulin like receptor, three Ig domains and long cytoplasmic tail 1): implicated via orthology, IEA based on KIR3DS1 (Hsa)
- Mmp1b (matrix metallopeptidase 1b (interstitial collagenase)): marker via orthology, IEA based on MMP1 (Hsa)
- Il1b (interleukin 1 beta): marker via orthology, IEA based on IL1B (Hsa)
- LOC102553861 (granzyme-like protein 1-like): marker via orthology, IEA based on GZMB (Hsa)
- Gzmc (granzyme C): marker via orthology, IEA based on GZMB (Hsa)
- Cts8l1 (cathepsin 8-like 1): marker via orthology, IEA based on CTSL (Hsa)
- Cd4 (Cd4 molecule): marker via orthology, IEA based on CD4 (Hsa)
- C4bpa (complement component 4 binding protein, alpha): implicated via orthology, IEA based on C4BPA (Hsa)
- LOC100360087 (ferritin light chain 1-like): marker via orthology, IEA based on FTL (Hsa)
- LOC100361261 (uncharacterized LOC100361261): marker via orthology, IEA based on GZMB (Hsa)
- Gzmc-ps2 (granzyme C, pseudogene 2): marker via orthology, IEA based on GZMB (Hsa)
- C4bpb (complement component 4 binding protein, beta): implicated via orthology, IEA based on C4BPB (Hsa)
- Cxhxorf65 (similar to human chromosome X open reading frame 65): marker via orthology, IEA based on IL2RG (Hsa)
- Vegfa (vascular endothelial growth factor A): marker via orthology, IEA based on VEGFA (Hsa)
- Csf3 (colony stimulating factor 3): marker via orthology, IEA based on CSF3 (Hsa)
- Il1r1 (interleukin 1 receptor type 1): marker via orthology, IEA based on IL1R1 (Hsa)
- Mmp2 (matrix metallopeptidase 2): marker via orthology, IEA based on MMP2 (Hsa)
- Il2 (interleukin 2): marker via orthology, IEA based on IL2 (Hsa)
- Cxcl2 (C-X-C motif chemokine ligand 2): marker via orthology, IEA based on CXCL2 (Hsa)
- Angpt2 (angiopoietin 2): marker via orthology, IEA based on ANGPT2 (Hsa)
- Elane (elastase, neutrophil expressed): marker via orthology, IEA based on ELANE (Hsa)
- Ctsql1 (cathepsin Q like 1): marker via orthology, IEA based on CTSL (Hsa)
- Mmp1 (matrix metallopeptidase 1): marker via orthology, IEA based on MMP1 (Hsa)
- Ace2 (angiotensin converting enzyme 2): implicated via orthology, IEA based on ACE2 (Hsa); IEA based on ACE2 (Hsa), Ace2 (Mmu)
- Gzmbl3 (Granzyme B-like 3): marker via orthology, IEA based on GZMB (Hsa)
- Ftl1l1 (ferritin light chain 1 like 1): marker via orthology, IEA based on FTL (Hsa)
- A2m (alpha-2-macroglobulin): implicated via orthology, IEA based on A2M (Hsa)
- RT1-CE2 (RT1 class I, locus CE2): implicated via orthology, IEA based on HLA-B (Hsa), HLA-C (Hsa)
- Ftl1-ps14 (ferritin light chain 1, pseudogene 14): marker via orthology, IEA based on FTL (Hsa)
- Agtr1a (angiotensin II receptor, type 1a): implicated via orthology, IEA based on AGTR1 (Hsa)
- Abo2 (histo-blood group ABO system transferase 2): implicated via orthology, IEA based on ABO (Hsa)
- Ccl2 (C-C motif chemokine ligand 2): marker via orthology, IEA based on CCL2 (Hsa)
- Il7 (interleukin 7): marker via orthology, IEA based on IL7 (Hsa)
- RT1-A2 (RT1 class Ia, locus A2): implicated via orthology, IEA based on HLA-B (Hsa), HLA-C (Hsa)
- F2 (coagulation factor II, thrombin): marker via orthology, IEA based on F2 (Hsa)
- RT1-S3 (RT1 class Ib, locus S3): implicated via orthology, IEA based on HLA-B (Hsa), HLA-C (Hsa)
- Ctsr (cathepsin R): marker via orthology, IEA based on CTSL (Hsa)
- Plg (plasminogen): implicated via orthology, IEA based on PLG (Hsa)
- Bdh1 (3-hydroxybutyrate dehydrogenase 1): marker via orthology, IEA based on BDH1 (Hsa)
- Fth1 (ferritin heavy chain 1): marker via orthology, IEA based on FTH1 (Hsa)
- Mill1 (MHC I like leukocyte 1): marker via orthology, IEA based on MICA (Hsa)
- Nppb (natriuretic peptide B): marker via orthology, IEA based on NPPB (Hsa)
- Cfh (complement factor H): implicated via orthology, IEA based on CFH (Hsa)
- Mb (myoglobin): marker via orthology, IEA based on MB (Hsa)
- Abo (ABO, alpha 1-3-N-acetylgalactosaminyltransferase and alpha 1-3-galactosyltransferase): implicated via orthology, IEA based on ABO (Hsa)
- Gstt1 (glutathione S-transferase theta 1): implicated via orthology, IEA based on GSTT1 (Hsa)
- Il10 (interleukin 10): marker via orthology, IEA based on IL10 (Hsa)
- Sele (selectin E): marker via orthology, IEA based on SELE (Hsa)
- Ifitm2-ps2 (interferon induced transmembrane protein 2, pseudogene 2): implicated via orthology, IEA based on IFITM3 (Hsa)
- Abo3 (histo-blood group ABO system transferase 3): implicated via orthology, IEA based on ABO (Hsa)
- Hgf (hepatocyte growth factor): marker via orthology, IEA based on HGF (Hsa)
- Cts7l1 (cathepsin 7 like 1): marker via orthology, IEA based on CTSL (Hsa)
- Cts7l2 (cathepsin 7 like 2): marker via orthology, IEA based on CTSL (Hsa)
- Cts7 (cathepsin 7): marker via orthology, IEA based on CTSL (Hsa)
- Nrp1 (neuropilin 1): marker via orthology, IEA based on NRP1 (Hsa)
- Il17a (interleukin 17A): marker via orthology, IEA based on IL17A (Hsa)
- Ifitm2 (interferon induced transmembrane protein 2): implicated via orthology, IEA based on IFITM3 (Hsa)
- Ctsll3 (cathepsin L-like 3): marker via orthology, IEA based on CTSL (Hsa)
- Il2rb (interleukin 2 receptor subunit beta): marker via orthology, IEA based on IL2RB (Hsa)
- Lcn2 (lipocalin 2): marker via orthology, IEA based on LCN2 (Hsa)
- RT1-CE14 (RT1 class I, locus CE14): implicated via orthology, IEA based on HLA-B (Hsa), HLA-C (Hsa)
- Gzmn (granzyme N): marker via orthology, IEA based on GZMB (Hsa)
- Ftl1l7 (ferritin light chain 1 like 7): marker via orthology, IEA based on FTL (Hsa)
- Il18 (interleukin 18): marker via orthology, IEA based on IL18 (Hsa)
- C3 (complement C3): implicated via orthology, IEA based on C3 (Hsa)
- Gzmb (granzyme B): marker via orthology, IEA based on GZMB (Hsa)
- Lgals3 (galectin 3): marker via orthology, IEA based on LGALS3 (Hsa)
- RT1-CE16 (RT1 class I, locus CE16): implicated via orthology, IEA based on HLA-B (Hsa), HLA-C (Hsa)
- Csf1 (colony stimulating factor 1): marker via orthology, IEA based on CSF1 (Hsa)
- Fth1-ps5 (ferritin heavy chain 1, pseudogene 5): marker via orthology, IEA based on FTH1 (Hsa)
- RT1-M2 (RT1 class Ib, locus M2): implicated via orthology, IEA based on HLA-B (Hsa), HLA-C (Hsa)
- Ftl1l6 (ferritin light chain 1 like 6): marker via orthology, IEA based on FTL (Hsa)
- Tnf (tumor necrosis factor): marker via orthology, IEA based on TNF (Hsa)
- Fgf2 (fibroblast growth factor 2): marker via orthology, IEA based on FGF2 (Hsa)
- H2-m10.6l (histocompatibility 2, M region locus 10.6 like): implicated via orthology, IEA based on HLA-B (Hsa), HLA-C (Hsa)
- Ccl5 (C-C motif chemokine ligand 5): marker via orthology, IEA based on CCL5 (Hsa)
- F3 (coagulation factor III, tissue factor): implicated via orthology, IEA based on F3 (Hsa)
- Ifng (interferon gamma): marker via orthology, IEA based on IFNG (Hsa)
- Ccl7 (C-C motif chemokine ligand 7): marker via orthology, IEA based on CCL7 (Hsa)
- Pdgfb (platelet derived growth factor subunit B): marker via orthology, IEA based on PDGFB (Hsa)
- Csf2 (colony stimulating factor 2): marker via orthology, IEA based on CSF2 (Hsa)
- Cxcl3 (C-X-C motif chemokine ligand 3): marker via orthology, IEA based on CXCL2 (Hsa)
- Serping1 (serpin family G member 1): implicated via orthology, IEA based on SERPING1 (Hsa)
- Btk (Bruton tyrosine kinase): marker via orthology, IEA based on BTK (Hsa)
- Gfap (glial fibrillary acidic protein): marker via orthology, IEA based on GFAP (Hsa)
- RT1-CE11 (RT1 class I, locus CE11): implicated via orthology, IEA based on HLA-B (Hsa), HLA-C (Hsa)
- Serpinf2 (serpin family F member 2): implicated via orthology, IEA based on SERPINF2 (Hsa)
- Agtr1b (angiotensin II receptor, type 1b): implicated via orthology, IEA based on AGTR1 (Hsa)
- RT1-A1 (RT1 class Ia, locus A1): implicated via orthology, IEA based on HLA-B (Hsa), HLA-C (Hsa)
- LOC102549852 (ferritin light chain 1-like): marker via orthology, IEA based on FTL (Hsa)
- Calca (calcitonin-related polypeptide alpha): marker via orthology, IEA based on CALCA (Hsa)
- Gzmfl1 (Granzyme F like 1): marker via orthology, IEA based on GZMB (Hsa)
- Ccl27 (C-C motif chemokine ligand 27): marker via orthology, IEA based on CCL27 (Hsa)
- Cts8 (cathepsin 8): marker via orthology, IEA based on CTSL (Hsa)
- Ctsm (cathepsin M): marker via orthology, IEA based on CTSL (Hsa)
- Thbs1 (thrombospondin 1): marker via orthology, IEA based on THBS1 (Hsa)
- Ifitm3-ps1 (interferon induced transmembrane protein 3, pseudogene 1): implicated via orthology, IEA based on IFITM3 (Hsa)
- Crp (C-reactive protein): marker via orthology, IEA based on CRP (Hsa)
- Ifnb1 (interferon beta 1): implicated via orthology, IEA based on IFNB1 (Hsa)
- Il6 (interleukin 6): marker via orthology, IEA based on IL6 (Hsa)
- Ctsl (cathepsin L): marker via orthology, IEA based on CTSL (Hsa)
- Ctsq (cathepsin Q): marker via orthology, IEA based on CTSL (Hsa)
- Ftl1l2 (ferritin light chain 1 like 2): marker via orthology, IEA based on FTL (Hsa)
- Ace (angiotensin I converting enzyme): implicated via orthology, IEA based on ACE (Hsa)
- Mmp8 (matrix metallopeptidase 8): marker via orthology, IEA based on MMP8 (Hsa)
- Ifnl1 (interferon, lambda 1): implicated via orthology, IEA based on IFNL1 (Hsa)
- Retn (resistin): marker via orthology, IEA based on RETN (Hsa)
- Cd8a (CD8 subunit alpha): marker via orthology, IEA based on CD8A (Hsa)
- Tnnt2 (troponin T2, cardiac type): marker via orthology, IEA based on TNNT2 (Hsa)
- Ifitm3-ps2 (interferon induced transmembrane protein 3, pseudogene 2): implicated via orthology, IEA based on IFITM3 (Hsa)
- Ctss (cathepsin S): marker via orthology, IEA based on CTSS (Hsa)
- Nefl (neurofilament light chain): marker via orthology, IEA based on NEFL (Hsa)
- Il2rg (interleukin 2 receptor subunit gamma): marker via orthology, IEA based on IL2RG (Hsa)
- Cxcl16 (C-X-C motif chemokine ligand 16): marker via orthology, IEA based on CXCL16 (Hsa)
- Ftl1 (ferritin light chain 1): marker via orthology, IEA based on FTL (Hsa)
- Ccl4 (C-C motif chemokine ligand 4): marker via orthology, IEA based on CCL4 (Hsa)
- Tlr7 (toll-like receptor 7): implicated via orthology, IEA based on TLR7 (Hsa)
- Ccl3 (C-C motif chemokine ligand 3): marker via orthology, IEA based on CCL3 (Hsa)

Further genes annotated to more specific terms (5):
Hbbl1, Tlr3, Hbb-b1, Hbb-bt, Vdr
